# Nfatc4 (nuclear factor of activated T cells, cytoplasmic, calcineurin dependent 4)

Organism: Mus musculus
Source: TFLink, small- and large-scale evidence

Targets (4):
B3gat1, Myoz1, Myoz2, Ptgs2
